Organism: Homo sapiens
Source: miEAA, miRTarBase mature

microRNAs (8):
hsa-miR-4443, hsa-miR-574-5p, hsa-miR-6851-5p, hsa-miR-6867-5p, hsa-miR-6515-5p, hsa-miR-6767-3p, hsa-miR-3689d, hsa-miR-4455

microRNA set: EFHC2
